Organism: Schizosaccharomyces pombe
Source: Gene Ontology annotations
Aspect: molecular function
Evidence codes: IBA biological aspect of ancestor; IEA electronic annotation; ISM sequence model

Genes annotated directly (3):
- bmt2: enables, IBA; IEA
- mtf1 (RNA polymerase-specificity factor Mtf1): enables, ISM
- rrp8: enables, IEA

Further genes annotated to more specific terms (2):
cdh1, mtl16

GO term: rRNA (adenine) methyltransferase activity
Catalysis of the reaction: S-adenosyl-L-methionine + rRNA = S-adenosyl-L-homocysteine + rRNA containing methyladenine.
Identifier: GO:0016433
Parent terms: is a rRNA methyltransferase activity
Child terms with annotated genes: rRNA (adenine-N6,N6-)-dimethyltransferase activity (1); rRNA (adenine-N6-)-methyltransferase activity (1); rRNA (adenine-N1-)-methyltransferase activity (1)
